Curated Gene Ontology annotations of one organism
Evidence codes: EXP inferred from experiment; IMP mutant phenotype; IPI physical interaction; ISS sequence or structural similarity

host cell Golgi apparatus (cellular component, GO:0044177)
- Mal-066 (CD2 homolog): located in, ISS

host cell cytoplasm (cellular component, GO:0030430)
- Mal-039 (Protein MGF 505-7R): located in, ISS
- Mal-117 (Protein D345L): located in, ISS
- A238L (IkB-like protein): located in, ISS
- Mal-124 (Protein H339R): located in, ISS
- Mal-139 (Deoxyuridine 5'-triphosphate nucleotidohydrolase): located in, ISS
- Mal-101 (Phosphoprotein p30): located in, ISS
- Mal-068 (Minor capsid protein M1249L): located in, ISS
- Mal-042 (Inhibitor of apoptosis protein): located in, ISS
- Mal-003 (Protein L83L): located in, ISS
- Mal-119 (Cysteine protease S273R): located in, ISS
- Mal-081 (FAD-linked sulfhydryl oxidase): located in, ISS
- Mal-056 (Uncharacterized protein K205R): located in, ISS
- Mal-050 (Structural protein A137R): located in, ISS
- Mal-028 (Protein MGF 360-9L): located in, ISS
- UBC (Ubiquitin-conjugating enzyme E2): located in, ISS
- Mal-034 (Protein MGF 360-14L): located in, ISS
- Mal-142 (Probable AP endonuclease): located in, ISS
- Mal-087 (Protein B602L): located in, ISS
- Mal-120 (DNA topoisomerase 2): located in, ISS

host cell endoplasmic reticulum (cellular component, GO:0044165)
- Mal-049 (Apoptosis regulator Bcl-2 homolog): located in, ISS

host cell endoplasmic reticulum lumen (cellular component, GO:0044166)
- Mal-011 (Protein MGF 110-6L): located in, ISS

host cell endoplasmic reticulum membrane (cellular component, GO:0044167)
- Mal-134 (Inner membrane protein p54): located in, ISS
- Mal-115 (Minor capsid protein p17): located in, ISS
- Mal-065 (Lectin-like protein EP153R): located in, ISS
- Mal-149 (Transmembrane protein I329L): located in, ISS

host cell endoplasmic reticulum-Golgi intermediate compartment (cellular component, GO:0044172)
- Mal-008 (Protein MGF 110-4L): located in, ISS

host cell membrane (cellular component, GO:0033644)
- Mal-066: located in, EXP PMID:21248037
- Mal-140 (Inner membrane protein pE248R): located in, ISS

host cell mitochondrion (cellular component, GO:0033650)
- Mal-049: located in, ISS

host cell nucleus (cellular component, GO:0042025)
- Mal-100 (Polyprotein pp220): located in, ISS
- A238L: located in, ISS
- Mal-124: located in, ISS
- Mal-101: located in, ISS
- UBC: located in, ISS
- Mal-142: located in, ISS

host cell plasma membrane (cellular component, GO:0020002)
- Mal-002 (Inner membrane protein p22): located in, ISS

host cell rough endoplasmic reticulum (cellular component, GO:0044168)
- Mal-110 (mRNA-decapping protein g5R): located in, ISS

virion membrane (cellular component, GO:0055036)
- Mal-106 (Inner membrane protein p12): located in, ISS
- Mal-134: located in, ISS
- Mal-115: located in, ISS
- Mal-138 (Inner membrane protein E199L): located in, ISS
- Mal-066: located in, ISS
- Mal-002: located in, ISS
- Mal-125 (Inner membrane protein H108R): located in, ISS
- Mal-140: located in, ISS
- Mal-062 (Transmembrane protein EP84R): located in, ISS

ATP hydrolysis activity (molecular function, GO:0016887)
- Mal-114 (Early transcription factor large subunit homolog): enables, ISS

DNA polymerase activity (molecular function, GO:0034061)
- Mal-105 (Repair DNA polymerase X): enables, ISS

diphosphoinositol-polyphosphate diphosphatase activity (molecular function, GO:0008486)
- Mal-110: enables, ISS

mRNA 5'-triphosphate monophosphatase activity (molecular function, GO:0140818)
- Mal-109 (mRNA-capping enzyme): enables, ISS

protein binding (molecular function, GO:0005515)
- A238L: enables, IPI with UniProtKB:Q08209-1 PMID:23468591

protein serine/threonine phosphatase inhibitor activity (molecular function, GO:0004865)
- A238L: enables, IMP (has input UniProtKB:Q08209) PMID:23468591

thiol oxidase activity (molecular function, GO:0016972)
- Mal-081: enables, ISS

ubiquitin conjugating enzyme activity (molecular function, GO:0061631)
- UBC: enables, ISS

Organism: African swine fever virus Malawi LIL 20/1
